detection of peptidoglycan (GO:0032499)
Mus musculus, miEAA, GO Annotations indirect mature

microRNAs (1):
mmu-miR-34a-5p
